Organism: Homo sapiens
Source: miEAA, NPInter mature

microRNAs (9):
hsa-miR-106b-3p, hsa-miR-4500, hsa-miR-27b-3p, hsa-miR-19b-1-5p, hsa-miR-183-3p, hsa-miR-27a-3p, hsa-miR-4458, hsa-miR-19a-3p, hsa-miR-98-5p

microRNA set: ABHD17C
